Organism: Homo sapiens
Source: Probes & Drugs

Targets (7):
- CYP1A2 (cytochrome P450 family 1 subfamily A member 2): biochemical pActivity 4.7
- CYP2C19 (cytochrome P450 family 2 subfamily C member 19): biochemical pActivity 6.6
- CYP2C9 (cytochrome P450 family 2 subfamily C member 9): biochemical pActivity 5.6
- CYP3A4 (cytochrome P450 family 3 subfamily A member 4): biochemical pActivity 5.05
- HTT (huntingtin): biochemical pActivity 4.6
- NPSR1 (neuropeptide S receptor 1): biochemical pActivity 5.0
- SKA: biochemical pActivity 5.24

Compound: PD231780
